# PITX3 (paired like homeodomain 3)

Organism: Homo sapiens
Source: ChEA3, Enrichr query co-occurrence library
Content: the 300 genes that most often appear with the factor in gene lists submitted for enrichment analysis

Co-occurring genes (295):
CACNA1A NPPC PTP4A3 ELOVL3 PITX2 SLC6A2 TINAGL1 EGR1 EGR2 FZD9 NR5A1 AURKB MAFB DLEC1 NFIX NR4A2 NCOA3 EFNA2 LMX1B FOS HOOK2 MELTF PAX2 BHLHE40 FOXA1
OSER1 TBX1 MSX1 TFAP2A GATA3 PAX3 PAX6 PLPPR3 EGR3 KCNH4 ATF3 MYOD1 ACTA1 NGFR HHAT EN1 PAX7 ESR1 DLX2 HOOK1 FOXA2 PXDN HIC1 MLXIPL NR4A1
BDNF TAL1 CYP1B1 ALX4 EN2 CXCL10 PPARG C1QTNF1 CYP26A1 NR5A2 KLF4 FLI1 RUNX2 DLX1 EBF3 ZIC1 TBX15 NFIA JUN NR2F2 FOXC2 PAX5 DDR2 GBX2 ANK1
RUNX1 CDKN1A NFATC1 GDF15 PAX9 SIX1 GATA6 PITX1 NR2F1 ZIC2 MYC GLI2 NEUROG2 FGFR3 RET SOX11 POLR2D FOSL1 MYOG LHX6 ATOH8 SREBF1 TFAP2C ALPL FOXG1
CELSR1 COL2A1 NFKB2 SERPINB8 MAPT MSX2 LPAR1 COL1A1 SPHK1 FOXC1 GFI1 NPAS2 ONECUT2 LHX2 EGFR GATA2 GATA4 LBX1 LRIG1 MOCOS RUNX3 IGF2 CCND2 MRTFA TBX3
DLX5 RARA EBF1 FGF8 TBX2 ISL1 ZBTB7C PROX1 CHD6 CREB3L1 PRDM16 KLF2 IGFBP3 HAND1 PRRX2 SOX4 NRN1 LHX4 LEF1 POU3F2 RFX4 DLX3 SOX9 CDX2 EMX1
C1QL1 GLI3 POU4F1 BTG2 INSM1 FOSB CCND1 LHX3 HOXD10 NEUROD1 DMTF1 BMAL1 PKNOX2 FOXO3 PPP1R3C BARHL2 CDKN1C KCNMA1 TFAP2B CCN1 NFIB HAND2 MMP25 RXRG POU3F1
PHOX2B ACHE MLF2 CXCR4 DMRTA2 TBX4 NOG TWIST1 ID4 PPARA SOX17 SMAD3 DDIT4 OTX1 BARX1 PRKG1 GFRA1 SERPINE1 WT1 FOXO1 FOSL2 IRS2 ZBTB16 SP8 SLURP1
IRF4 NEURL1 PRKRA ESRRG POU3F3 FMO4 PAX8 ACTN2 SOX8 ACTA2 EMX2 FEV TNC BHLHE41 LGALSL PRRX1 BMP7 FGFR1 DPYSL2 YBX2 FOXQ1 OSR2 MSC MMP9 MECOM
WNT11 NR2E1 VGLL2 ASCL1 DDC LOXL2 CADPS2 NRXN2 MEIS2 MNX1 SIM1 GDNF CTDSP2 JUNB HES2 PKN1 RORA NCAM1 ONECUT1 ISL2 GCH1 PSD CDK5R2 CYP26B1 EOMES
SGK1 NPY LMX1A ESPN PCDHGA5 GSC ID3 HOXA4 EVX1 LPL COL13A1 NR1D1 BMP4 DES GAD1 TRAF3 FGFR2 IRX3 THRA THRB EPAS1 SIX2 NGEF SHOX2 PENK
FOXD3 LHFPL3 TEAD1 ETS1 BARX2 PLAGL1 GLI1 LHX1 VAX1 PHOX2A CSTB CA3 PDGFRA GRM8 EGR4 RTN4RL1 ESRRB SATB2 TBR1 ITPKA
